# hand, foot and mouth disease

Organism: Homo sapiens
Source: Rat Genome Database disease ontology annotations
Evidence codes: IDA direct assay; IEP expression pattern

A viral infectious disease that results in infection located in skin, has material basis in Enterovirus A (Enterovirus alphacoxsackie), which are transmitted by contaminated fomites, and transmitted by contact with nose and throat secretions, saliva, blister fluid and stool of infected persons. The infection has symptom fever, has symptom poor appetite, has symptom malaise, has symptom sore throat, has symptom painful sores in the mouth, and has symptom skin rash on the palms of the hands and soles of the feet.

Genes annotated directly (2):
- ACTB (actin beta): IEP PMID:30817906
- REN (renin): treatment, IDA PMID:31638922

Identifier: DOID:10881
Synonyms: Hand, Foot, Mouth Disease; HFMD; vesicular stomatitis and exanthem
Parent terms: is a Coxsackievirus Infections; is a viral infectious disease
